Organism: Rattus norvegicus
Source: miEAA, MirGeneDB node family precursor

microRNAs (1):
- rno-mir-370

microRNA set: Boreoeutheria
